# positive regulation of cytokine production involved in inflammatory response

Organism: Danio rerio
Source: Gene Ontology annotations
Aspect: biological process
Evidence codes: IBA biological aspect of ancestor

Any process that activates or increases the frequency, rate or extent of cytokine production involved in inflammatory response.

Genes annotated directly: involved in, IBA (4):
- wu:fl23c11 (wu:fl23c11)
- il17rc (interleukin 17 receptor C)
- il17rel (interleukin 17 receptor E like)
- il17ra1a (interleukin 17 receptor A1a)

Identifier: GO:1900017
Parent terms: is a positive regulation of cytokine production; is a regulation of cytokine production involved in inflammatory response
Regulates: positively regulates cytokine production involved in inflammatory response
